Hepatitis B Virus Infection
Homo sapiens, miEAA, HMDD precursor

microRNAs (71):
hsa-mir-146a, hsa-mir-18b, hsa-mir-602, hsa-mir-1-2, hsa-mir-5193, hsa-mir-15a, hsa-mir-26b, hsa-mir-23b, hsa-mir-583, hsa-mir-122, hsa-mir-125a, hsa-mir-1-1, hsa-mir-25, hsa-mir-151a, hsa-mir-29a, hsa-mir-185, hsa-mir-197, hsa-mir-149, hsa-mir-196a-2, hsa-mir-34b, hsa-mir-323b, hsa-mir-520b, hsa-mir-21, hsa-mir-204, hsa-mir-33a,
hsa-mir-181b-1, hsa-mir-499a, hsa-mir-141, hsa-mir-6126, hsa-mir-34c, hsa-mir-221, hsa-mir-200c, hsa-mir-192, hsa-mir-501, hsa-mir-106a, hsa-mir-101-1, hsa-mir-196a-1, hsa-mir-29c, hsa-mir-425, hsa-let-7c, hsa-mir-132, hsa-mir-22, hsa-mir-186, hsa-mir-4717, hsa-mir-223, hsa-mir-99a, hsa-mir-30a, hsa-mir-372, hsa-mir-200b, hsa-mir-663a,
hsa-mir-31, hsa-mir-373, hsa-mir-27a, hsa-mir-1275, hsa-mir-181a-2, hsa-mir-1231, hsa-mir-449a, hsa-mir-205, hsa-mir-155, hsa-mir-520a, hsa-mir-215, hsa-mir-338, hsa-mir-130a, hsa-mir-106b, hsa-mir-26a-1, hsa-mir-181b-2, hsa-mir-370, hsa-mir-150, hsa-mir-101-2, hsa-mir-200a, hsa-mir-18a
